Organism: Homo sapiens
Source: ChEA3 tissue library, upper GI
Content: genes co-expressed with the factor in samples of this tissue

Co-expressed genes (300):
TMEM190 TMEM174 LRRIQ1 RP11-481N16.1 HSPE1P25 NPM1P52 RP11-175P19.2 DNAAF1 CIB4 RSPH10B DNAH7 BEST4 AC026348.1 ADGB ZBBX ZNF859P KATNBL1P6 DNAI1 RP11-21M7.2 CD164L2 CCDC17 ARMC3 DNAH10 LDLRAD1 EFHC1
CFAP91 HYDIN RPSAP9 NEK5 CFAP47 PTRH1 PSENEN PDCL3P4 RP11-175B9.2 AGR3 LRRC71 CIMAP1B RPL19P18 DRC12 NME5 TMEM231 RP1 ANKRD66 DTHD1 DNAH9 CDHR3 CES1 AKAP9 AADAC RP11-340E6.1
FXYD3 SLC16A6P1 RGS22 KIF27 CAPS LRRC10B TTC23L DYNC2H1 RP11-229A12.2 EPB41L4B ASXL2 STYXL2 PRSS30P DLEC1 CDHR4 CFAP44 DRC3 CFAP210 CCDC78 RP11-569D9.5 RPL29P2 CFAP100 CIMIP1 BBOF1 DNAI4
CFAP43 DIO1 SPAG6 SLC27A2 CFAP70 MAT1A IFT57 CFAP157 C11orf16 SLC7A2 MSTO2P CFAP57 TMEM232 POU4F1 RGPD2 MS4A8 CLXN PIERCE2 DNAH12 RPS23P10 MAPK15 CES4A DYNLRB2 TFF3 AK7
USP50 HOGA1 CCL15 TSNAXIP1 TOGARAM2 CIMIP2A ECT2L TRAPPC8 ODF2L CLN8 CFAP73 SPATA6 RNASE4 TTC21A UBXN10 SELPLG VWA3A CST6 GAS2L2 AK9 ANKK1 TMEM59 TTC34 NTAN1P2 CFAP126
MOK CCDC33 TMEM138 TMEM151B NPHP1 ERICH3 NEK10 ERLN DYNC2I1 USP43 OR10AE1P CFAP96 FAM47E ENPP5 SH3GL3 AL928654.7 SNTN ODAD2 FAM86JP DNAH6 KIF19 ALG1L1P WI2-1896O14.1 HSP90AB4P RGS9
GCSAM CEP126 CCDC170 LRRC23 IFT38 OTUD1 SPMIP6 SLC2A12 IQUB CLDN9 SRSF4 ANKUB1 CFAP221 ANO7L1 CFAP65 CCDC162P DNAJC16 TIPE1 HNF1B RP11-318G8.2 ANKDD1B DEUP1 RP11-74C1.2 WEE2 PERP
ZNF204P RNF43 DPY30 CIMAP3 RP11-608O8.2 SOX2 MAP9 CAPSL RPL18P11 GOLGA8H RFX3 TNNI3 DYNLT5 HSPA1L DRC4 CTD-2272G21.2 SERAC1 CFAP276 CCDC190 PPP1R14C TTLL6 PRR7 LRRC74B TPPP3 SLC35E4
LPAR3 GET1 C19orf18 DZIP1L VWA3B RP11-444E17.6 PTPRA MORN5 RPS3AP47 EFCAB6 DRD2 RP11-392E22.9 RUFY2 IDSP1 LRRC39 FANK1 MTREX SNRPCP9 PLAC8 SYS1 ENPP4 RSPH1 CCDC66 ACD SMIM22
DOK7 TP53AIP1 CIB1 MYO3A C2CD2L IFT70A GJB7 HMGN3 CRYGS TTC29 DZIP3 LRTOMT CFAP206 SPATA3 DENND6B PAQR3 LRGUK HSP90AA6P KIAA0319 DRC1 LOC102723475 TLR5 XPA RSPH3 MEF2B
AGGF1P8 DRC11 CLINT1 NME7 USP9YP21 CENPBD2P DRC7 TSPAN3 DRC2 CMTM7 PIH1D2 SAPCD1 MTARC2 LRRC4 CD24 DYDC2 C16orf46 VWA2 SPATS1 RFX8 CCDC88C TNFRSF19 TEKT4 C4BPA ODAD1
IL19 C8orf76 SLC9C1 SPRYD3 COQ4 FDXR P4HTM TEKT1 CRIP1 CGREF1 CFAP251 SQLE FABP6 RPL12P8 EFHB ANKRD36BP2 SON PPEF1 COX4I1P2 FAM227A DNAH3 DNAH5 CFAP298 CD38 CCDC40

Transcription factor: RFX2 (regulatory factor X2)
